Organism: Caenorhabditis elegans
Source: WormBase anatomy annotations

Genes expressed here (10):
- baz-2 (Bromodomain adjacent to zinc finger domain protein 2): WBPaper00003997
- egl-18 (Putative transcription factor egl-18): WBPaper00004833
- egl-20 (Protein Wnt): WBPaper00003818
- elt-6 (Transcription factor elt-6): WBPaper00004833
- hcp-3 (Histone H3-like centromeric protein hcp-3): uncertain, WBPaper00005281
- nhr-2 (Nuclear hormone receptor family member nhr-2): uncertain, WBPaper00002779
- pax-3 (Paired box protein 3 homolog): WBPaper00049356
- plx-2 (Plexin-2): WBPaper00040551
- ten-1 (EGF-like domain-containing protein;Teneurin-1;Tox-GHH domain-containing protein): WBPaper00025239
- vab-1 (Ephrin receptor 1): WBPaper00040551

Genes expressed here: WBPaper00040986 (20):
- ceh-16 (Homeobox protein engrailed-like ceh-16)
- zip-8 (bZIP transcription factor 8)
- cdc-5L (Cell division cycle 5-like protein)
- sup-37 (C2H2-type domain-containing protein)
- eor-1 (C2H2-type domain-containing protein;Zinc finger protein)
- mab-5 (Homeobox protein mab-5)
- myrf-2 (Myelin regulatory factor homolog 2, N-terminal)
- gadr-1 (pseudo)
- elt-1 (GATA-type domain-containing protein;Transcription factor elt-1)
- ceh-41 (Homeobox domain-containing protein)
- cnd-1 (Neurogenic differentiation factor 1)
- nhr-23 (Nuclear hormone receptor family member nhr-23)
- lin-26 (Transcription factor lin-26)
- rbm-26 (C3H1-type domain-containing protein;RRM domain-containing protein)
- swsn-7 (ARID domain-containing protein;SWI/SNF chromatin remodeling complex subunit swsn-7)
- ama-1 (DNA-directed RNA polymerase II subunit RPB1)
- moe-3 (CCCH-type zinc finger protein moe-3)
- C25D7.10 (TPT domain-containing protein)
- nhr-171 (Nuclear receptor domain-containing protein)
- nhr-49 (NR LBD domain-containing protein;Nuclear hormone receptor family member nhr-49)

Structure: P9/10L
Cell of lineage ABplapapap, born in embryo, one of a group of postembryonic blast cells for ventral cord motorneurons, ventral hypodermis, vulva, male preanal ganglion; ventral hypodermis in L1.
Identifier: WBbt:0004412
Synonyms: ABplapapap
Parent terms: is a embryonic cell; is a ventral cord blast cell
